H3K36me3_mammary epithelial cell_hg19_1
Homo sapiens, Harmonizome dataset ENCODE Transcription Factor Binding Site Profiles

Set type: transcription factor binding site profile
Association: gene-transcription factor binding site profile associations by binding of transcription factor near transcription start site of gene in cell line
Measurement: transcription factor DNA-binding by ChIP-seq

Genes (1003):
MIR144, SNORD28, WDR13, MED24, CDK5, THOC5, SNORA58, GIGYF1, UBA1, MRPL28, SNORD42B, SNORD114-26, TARDBP, DOK3, CCDC9B, ITPK1-AS1, COA4, SNORD29, DCAF13, MIR4458, MDP1, TRMT5, DNAJB14, RARS2, UBL4A,
SUPT4H1, LPIN2, PRKCSH, PHKG2, MIR637, MIR621, ARRDC1-AS1, CFAP20, NUFIP1, MIR4648, SNORD47, NAE1, CASP2, GPRC5D, SMUG1, MIR374A, SNORD103A, MIR559, CENPB, WDR97, SLC43A3, MIR4530, BRICD5, NUDT22, SCARNA5,
CNPY2, MIR1226, SNX18, SNORA78, SNORD83B, ID1, CHMP4A, NUP62, MIR590, KLHL42, PDAP1, MRPL20, HOMEZ, SDF2L1, STRIP2, SND1-IT1, EGR1, ZMIZ2, TRIM65, MIR25, SNORD83A, HOTAIRM1, PPP2R3C, MIR1910, SLMAP,
MIR205, CNPPD1, SNORD117, TCEAL4, MIR4642, ZNF283, ABCB6, EFL1, NOLC1, C22orf39, OXLD1, PDF, MIR941-3, CCNF, S100A4, BANF1, MIR4656, TXNDC12, MIR451A, C15orf61, AP4B1, DNAAF2, COX8A, VMA12, MIR99B,
NIFK, LOC391322, PSMB5, CNTRL, MT1E, SNORA15, SNORD78, HIVEP3, PFDN5, BAK1, PARPBP, RPL18A, WBP1, CXCL2, HCFC1R1, SCARNA12, C1orf122, ZFYVE21, MIR2467, RNF151, CHEK1, ARPC2, ZNF300, HMCES, TOMM6,
MIR4769, C21orf91-OT1, LRFN4, CCDC137, ZNHIT1, MRPL11, LCOR, DBNL, MIR130A, CHKB, ZNF322, AMIGO2, TULP3, KRI1, RNF40, MIR937, ITPA, DMWD, ASMTL-AS1, SNORA50C, RTL6, SNORD7, RIC8A, TTC31, TMEM214,
MIR4721, CD24, SPHK2, SRRM5, HUS1, MIR4517, TCEAL9, FOXRED1, CYB5D1, DPM3, SNORD75, SCARNA13, SLC35B2, DQX1, SNORA33, NIT2, LOC100130705, ZNF593, ABCA7, SESN2, SLBP, FBXL6, RPL18, CYP27B1, ZNF496,
MAF1, SEC22C, MIR4761, MIR125A, SERPINB1, CRAMP1, UBC, FBXW5, BUD31, THG1L, MIRLET7A3, METTL8, GTF2H1, MIR3620, AP1B1, ABHD16B, SNORA69, RPL36A-HNRNPH2, RPL36A, ZNF699, CATSPERQ, LOC646471, ZSCAN12P1, MIR4782, SNORA53,
GFM2, MMP14, TARBP2, SIVA1, SNORA67, YOD1, CPTP, DRG1, SLC16A1, TMEM177, RCCD1, TIGD2, TMEM132A, SPHAR, POLDIP2, MIR4672, NUP37, MRPL10, LAMTOR4, ENDOG, SNORD42A, DENND4B, SNORD52, ATP6V0B, PPRC1,
MIR3648-1, CAVIN3, METTL6, MAPDA, SLC22A13, EEF1B2, LYPLA2, STX4, SNORD114-27, MROH6, NAP1L5, TMEM240, SNHG9, NOXRED1, MIR4685, SNORA57, CS, C8orf33, ARL4D, SNORA68, RPL38, ZNF134, MIR1281, TMEM88, IRGQ,
NKIRAS1, THSD4, SEMA3D, SNORD125, MIR21, DUS3L, ZNF7, TOR1AIP1, PTPRCAP, RPL15, SNORD73A, UCN2, MIR134, ARHGEF1, SNORD139, DESI1, NOP10, IRF9, MIR4712, SIRT7, TARS2, ZNF226, MIR4745, SCARNA15, SNORD56,
MRPL41, MIR382, KIAA1191, FAM50A, NEK3, LOC401320, S100A16, ZNF385A, NUPR1, SNORA9, INO80B, ATG4B, H4C9, PNKD, PCBP1-AS1, DND1, ZBED2, MYH16, SNORD36A, SARNP, CAAP1, SNORD59A, TRMT10C, LDHA, ARAP1,
MYL12A, VCP, IGF2BP2-AS1, ZNF581, SEPHS2, PGP, SNORD91B, TIMM10, CTC1, SNORD57, TIMCC, SNORD103B, LENG8, ADM5, SNORD95, OVCA2, MIRLET7B, VPS28, NCAPD2, AGER, BTBD6, MIR210, TRIAP1, TUBB2A, IL10RB,
SNORD35B, BTF3L4, RPS3A, MIR4706, BAX, LOC284009, SNORD18A, SNORD116-8, MIR4754, SRPRA, FTH1, POFUT2, MCM5, TMED10P1, SLC23A3, MIR4664, SNORD48, TRAF7, SNORD68, MIR941-2, MRPL55, PSMB6, ZFP91-CNTF, SNORD79, SNORD77,
IER5, RBP5, FBXO6, MIR4658, RFC2, SNORD35A, PRMT2, C19orf25, MIR15A, SNORD114-25, C11orf68, UTP14C, MIR1976, RAB5B, GPS2, MIR4305, ROCK1P1, PPCS, DDIT4, PCED1A, CCL20, ZFP91, BCAS2, TST, RING1,
ZNF865, SNX16, EEF1A1, RRAS, PPM1F, ZFP36, MIR661, LOC100506469, UFC1, PPIA, HSD3B7, RHBDL1, CASP6, CXorf38, ZWILCH, IL4I1, TRMT112, SP4, RBM23, ELMO3, TMEM223, FBXO5, RPS26, SNORD101, SNORD104,
SNORD76, MIR1909, MIR762, SNORD58C, SNORA79, ACKR4, THAP9, NDUFS3, UNC119, ARHGDIB, SNORA56, NAA38, MIR3162, P4HB, SNORD81, FBXO22, SCARNA14, FGF8, ARPC3, PHLPP2, SRCAP, MFSD8, CDC26, MIR4732, SLC12A6,
MIR4691, SNORA38B, PCGF1, MIR4741, VWA5A, CRYZ, SNORA64, SNORD25, MIR3193, SGSM3, RPL35A, VPS16, HAUS3, ATF4, CHKB-CPT1B, PTGER4, GGA3, HACD1, S100A6, NBPF10, MIR3687-1, PPP1R14B, BCL7C, SCARNA23, MIR26A2,
SNORD99, SNORA4, ATXN7L3, CLDN15, RNASEH1, RRP7A, TMSB10, CDK2, MIR23B, PDCD2L, SETDB1, SAMD1, SNORD32A, RHBDD2, CRYM, IDH3A, ABHD11, VCPKMT, PPP1R3F, MIR23AHG, SLC13A3, MRPS28, TUBB4B, LOC100506548, NBPF15,
ABHD18, RAD51AP1, SAC3D1, HMGN2P46, MIR32, CTSV, AP2M1, SNORD22, RAB33B, MIR668, RHOD, PSMC3IP, SNORD27, MIR671, PHC2, CSF2, CWC27, MIR3944, TUBGCP6, KRT10-AS1, MYDGF, SNORD88C, MIR4485, STON2, ZNF674,
MIR4688, KBTBD4, MIR4757, MIR149, MIR567, HPS6, RCN2, MIR503, GABARAP, MIR643, SNORA30, SLC38A6, UPF3A, MBD3, SNORD51, CFAP126, MIR1914, TMEM185B, RPL4, RBM8A, RIN1, RPP25L, MIR30E, TRPM7, HSPA5,
PRSS53, LOC148413, SNORD97, SLC9A3-OT1, DYNLT4, LOC100129917, RAB30, MGAT5, LOC100288637, SNORA2B, SNORA10, SLC46A1, MIR553, SNORD65, RPL10, TATDN2, CSNK1G1, MAP3K12, SNORD4A, KCTD4, CDAN1, DDB1, MGAT2, PRR22, ZBTB3,
ARHGEF4, AOC2, NAPRT, YRDC, CMC2, OSBPL10, MIR1204, MAGOHB, BICDL3P, RPL36AL, SNORD1B, SNORA55, RPL24, MIR4763, SNORD50A, RPL10A, MIR3940, CYB561D1, EEF1D, LDLR, LOC100287042, SNORA75, MIR1296, RPS5, SNORD30,
MIR485, SNORD58B, SF3B4, IMP4, CDKN2D, TEX38, PRDX5, COMMD6, SNORD60, GTPBP6, ZNF860, MIR4284, MRPL52, PCBP1, C7orf25, SNORD31, POLR1H, MIR4747, SNORA41, MIR4531, LAG3, THOC6, LRRC14, MATN1, MIR210HG,
MIR4676, MIR4781, USP21, NAT16, STING1, TRAPPC14, SNAPC5, LOC100507156, SNORA66, MIR941-4, MIR3654, SNORD33, SNORA17A, SRRT, RIOX1, PHLDA2, OXSM, B4GALT2, ZYX, SNORA61, MIR1249, NOC2L, SLC25A5-AS1, SNORD1A, MIR3074,
TYW3, SNORA11, VAPB, RPS28, NUB1, AURKAIP1, MIR3609, MIR103A1, SUMF2, WRAP53, EP300, SNORD116-10, LOC100129518, ZNF224, SPG21, MIR1205, RPS12, DEPP1, ALDOC, MIR16-1, MIR140, DVL2, VAMP2, SNORD20, C1orf52,
CCDC51, VMA21, THAP5, CHPF2, SNORD36C, MIR4748, PRRT2, ATF5, LYSMD1, CASC3, SLC25A32, RPS21, SNORD124, MIR623, MIR487A, SNORD58A, GET3, RPS2, MIR614, SNORA5A, SNORD26, SNORD87, PFAS, SNORA71E, SNORA5C,
DNAJB9, SNORD100, UBE2V1, SNORD18C, MED11, C4orf36, PRPF4, NDUFA7, MRPL18, GRINA, AGAP11, C9orf43, SPR, SNORD1C, DYRK1B, NR2C2AP, MIB1, RPL23A, MIR24-2, MIR4667, SNORD114-6, MIR451B, MIF4GD, CRIPAK, SNORD10,
GZMM, METTL1, SNORD93, POLE3, MIR130B, KBTBD6, GALNT4, LINC00273, MIR4742, RSL1D1, CUZD1, ZFYVE27, MIR22, LOC644961, EAF1, ZBED11, SNORD86, ENTREP3, ZNF552, DCLRE1B, RPL13P5, SNORD88B, ZNHIT2, DDAH2, PHF23,
GPAA1, GPR183, MIR545, SNORA17B, HIF1A-AS2, TCAIM, ADHFE1, MCEE, VMA22, SNORA48, MIR3653, MIR554, TEX22, CAV2, CCDC142, MFAP3, SAXO2, OSTC, SNORA70, ADRM1, MIR663A, INHBA, PIGC, TMEM200A, MIR424,
SNORD114-24, KLHDC9, MIR663B, EIF6, LINC00294, NKTR, CDK10, PTGS2, SNORD36B, SNORA60, FERRY3, LOC256880, SNORD16, TPD52L2, MIR27A, LOC100505912, MIR4762, CYCSP52, RACK1, PRORP, ACAT2, SNORD4B, PACS1, XRCC6, FAM114A2,
EEF1AKMT3, TAF7, RPS9, MIR93, RPS27, INO80B-WBP1, MIR33B, CDC42EP1, MIR4657, UROD, HES2, IZUMO1, TCF25, EMD, MIR23A, MIRLET7E, MIR3619, GLOD4, MIR3126, ZNF768, SNORA12, SNORD59B, SLC25A5, MIR1207, THEM4,
SNORA22, LGALS1, MIR106B, OAZ3, SLC52A2, TBC1D10A, SNORA31, ADISSP, HCG4, DNAJC21, CD2BP2, THOP1, JMJD8, SCRIB, RECQL4, ALG5, ORMDL2, FKSG29, TIGD5, RETREG2, S100A14, DSTNP2, SGTA, SNORD80, RPL26,
MPHOSPH10, SNORD44, SNORD61, PSMD8, ORAI3, MBD1, H2AZ1, MIR4723, CHMP2A, SNORA62, MIR647, SCNM1, CSKMT, MIR301B, ZNF75A, ODAD3, NGLY1, SFN, SCAF1, BAZ2A, PMEL, ETF1, SLC50A1, LAMTOR2, PKM,
LOC100507346, SLC4A2, CDCA4, SACK1E, CCDC85B, TKFC, PUS3, GJB4, MIR186, AGBL2, PLP2, PBDC1, DCTPP1, FBRS, CCDC71, MIR1227, SNORA36A, TOR1A, MRM3, TAS2R19, MIR103B1, PLOD3, MIR624, MIR3130-1, MIR4677,
SOAT2, RPL6, SCARNA1, HPS5, EXOSC6, TRNP1, EHMT1, BRWD1, MIR4730, ZNF470, SPEF1, BTBD19, NDUFS1, MIR941-1, MGC16142, PCYOX1, LCMT2, EXOSC8, NPM3, PMS2CL, CSTF2T, AUP1, DNHD1, MIR24-1, SNORD50B,
MIR548AA1, TMA7, LPXN, PAAF1, SERPINE1, LOC100130880, ADM, SNORD34, ZMAT2, XRCC3, HMGN4, ZFP36L2, ZNF137P, MIR3936, PAQR7, STPG4, PLEK2, MIR3130-2, SNORD18B, SPTAN1, EIF1AD, SNORA74B, SNHG32, ANGPTL4, GADD45B,
MRPS7, MIR4653, PHF3, AAMP, NAXE, GPX1, CDKN2A-AS1, MIR4784, LOC642852, SCAMP1, MIR1229, MRI1, MIR328, GPALPP1, DCAF17, SNORA27, FECH, FERMT3, MIR628, NOP53, POLR2H, NDUFA6, RANBP1, BTF3, RPUSD1,
TINAGL1, RBMX, MIR27B, METTL5, NQO1, RPS15AP10, MRPL46, LZTS2, TNNI2, DHPS, MSL3B, TGFBRAP1, JUN, SARS2, MIR570, HOXA1, CLASRP, RRP7BP, SACK1H, RBBP8, TRPT1, DPRXP4, ANKRD30BL, IQCK, WNK4,
MRPS11, TAF1C, TYRO3P, HSH2D, MESD, GATC, EBLN2, SNORD138, SPACA6, HNRNPD, DYNLRB1, MIR26B, IFITM10, SYCE1L, SNORA16A, MSANTD3-TMEFF1, SNORA44, SNORD88A, ZNF587, TAGLN2, NSA2, MTRNR2L8, DNAJB2, EIF4A1, POMGNT1,
LRRC46, POP7, SNORD15B
